Mandibulofacial Dysostosis
Homo sapiens, Rat Genome Database disease ontology annotations

A hereditary disorder occurring in two forms: the complete form (Franceschetti's syndrome) is characterized by antimongoloid slant of the palpebral fissures, coloboma of the lower lid, micrognathia and hypoplasia of the zygomatic arches, and microtia. It is transmitted as an autosomal trait. The incomplete form (Treacher Collins syndrome) is characterized by the same anomalies in less pronounced degree. It occurs sporadically, but an autosomal dominant mode of transmission is suspected. (Dorland, 27th ed)

Identifier: DOID:9008003
Synonyms: Franceschetti-Zwahlen-Klein syndrome; Mandibulofacial Dysostoses; TCOF; Treacher Collins-Franceschetti syndrome
Parent terms: is a Crouzon syndrome
Child terms with annotated genes: acromelic frontonasal dysostosis (1); acrofacial dysostosis Cincinnati type (1); mandibulofacial dysostosis with alopecia (1); mandibulofacial dysostosis, Guion-Almeida type (1); postaxial acrofacial dysostosis (1); Diamond-Blackfan anemia 15 with mandibulofacial dysostosis (1); Diamond-Blackfan anemia 14 with mandibulofacial dysostosis (1); Goldenhar syndrome (7); Treacher Collins syndrome (5); Nager acrofacial dysostosis (1); Patterson Stevenson Syndrome (2); Craniofacial Microsomia 2 (1)
Evidence codes: EXP inferred from experiment; IAGP association of genotype and phenotype

Genes annotated directly (6):
- POLR1C (RNA polymerase I and III subunit C): EXP from CTD PMID:21131976
- RYR1 (ryanodine receptor 1): IAGP from ClinVar PMID:15731587
- EP300 (EP300 lysine acetyltransferase): IAGP from ClinVar PMID:25741868
- TCOF1 (treacle ribosome biogenesis factor 1): EXP from CTD PMID:16938878; IAGP from ClinVar PMID:25741868
- POLR1D (RNA polymerase I and III subunit D): EXP from CTD PMID:21131976; IAGP from ClinVar
- EFTUD2 (elongation factor Tu GTP binding domain containing 2): IAGP PMID:23188108; IAGP from ClinVar PMID:25741868

Further genes annotated to more specific terms (18):
- ZIC3 (Zic family zinc finger 3)
- FRK (fyn related Src family tyrosine kinase)
- SHH (sonic hedgehog signaling molecule)
- SF3B2 (splicing factor 3b subunit 2)
- FOXI3 (forkhead box I3)
- EDNRA (endothelin receptor type A)
- PAX1 (paired box 1)
- ZSWIM6 (zinc finger SWIM-type containing 6)
- CHAF1A (chromatin assembly factor 1 subunit A)
- SF3B4 (splicing factor 3b subunit 4)
- RPS28 (ribosomal protein S28)
- LMBR1 (limb development membrane protein 1)
- POLR1B (RNA polymerase I subunit B)
- ZYG11B (zyg-11 family member B, cell cycle regulator)
- TSR2 (TSR2 ribosome maturation factor)
- DHODH (dihydroorotate dehydrogenase (quinone))
- TGM1 (transglutaminase 1)
- POLR1A (RNA polymerase I subunit A)
